Set: ZNF652
Species: Homo sapiens
Database: Harmonizome dataset ChEA Transcription Factor Targets
Description: zinc finger protein 652.  (NCBI Entrez Gene Database, 22834)
Link: http://www.ncbi.nlm.nih.gov/gene/22834
Set type: transcription factor
Association: target gene-transcription factor associations from low-throughput or high-throughput transcription factor functional studies
Measurement: association by data aggregation

Genes (108):
- ADCY6 (adenylate cyclase 6)
- ALDH18A1 (aldehyde dehydrogenase 18 family member A1)
- APCDD1L (APC down-regulated 1 like)
- AVPR1B (arginine vasopressin receptor 1B)
- BGLAP (bone gamma-carboxyglutamate protein)
- C6orf120 (chromosome 6 open reading frame 120)
- CCDC183 (coiled-coil domain containing 183)
- CDR1 (cerebellar degeneration related 1)
- CENPE (centromere protein E)
- CEP85L (centrosomal protein 85L)
- CFD (complement factor D)
- CNTN2 (contactin 2)
- CRIP2 (cysteine rich protein 2)
- CRISP2 (cysteine rich secretory protein 2)
- CRLS1 (cardiolipin synthase 1)
- CSMD3 (CUB and Sushi multiple domains 3)
- DENND6B (DENN domain containing 6B)
- DNAJB4 (DnaJ heat shock protein family (Hsp40) member B4)
- DUSP10 (dual specificity phosphatase 10)
- EDA (ectodysplasin A)
- EEF2 (eukaryotic translation elongation factor 2)
- EFNA4 (ephrin A4)
- ERGIC1 (endoplasmic reticulum-golgi intermediate compartment 1)
- ERICH3 (glutamate rich 3)
- FAM20B (FAM20B glycosaminoglycan xylosylkinase)
- FAT4 (FAT atypical cadherin 4)
- FKBP14 (FKBP prolyl isomerase 14)
- FOXC2 (forkhead box C2)
- FOXP1 (forkhead box P1)
- GALNS (galactosamine (N-acetyl)-6-sulfatase)
- GIMAP5 (GTPase, IMAP family member 5)
- GJA3 (gap junction protein alpha 3)
- GRHL3 (grainyhead like transcription factor 3)
- GRID2 (glutamate ionotropic receptor delta type subunit 2)
- GSX1 (GS homeobox 1)
- H2AX (H2A.X variant histone)
- HADHA (hydroxyacyl-CoA dehydrogenase trifunctional multienzyme complex subunit alpha)
- HIVEP1 (HIVEP zinc finger 1)
- HSPB1 (heat shock protein family B (small) member 1)
- HYAL1 (hyaluronidase 1)
- IGFALS (insulin like growth factor binding protein acid labile subunit)
- IGSF11 (immunoglobulin superfamily member 11)
- IMPG2 (interphotoreceptor matrix proteoglycan 2)
- IRF2BP1 (interferon regulatory factor 2 binding protein 1)
- JPH1 (junctophilin 1)
- LAMP5 (lysosome associated membrane protein 5)
- LCE3B (late cornified envelope 3B)
- LCE3C (late cornified envelope 3C)
- LDLR (low density lipoprotein receptor)
- LINC00114 (long independently transcribed non-coding RNA 114)
- LRRC28 (leucine rich repeat containing 28)
- MRPS34 (mitochondrial ribosomal protein S34)
- MS4A13 (membrane spanning 4-domains A13)
- MYO1G (myosin IG)
- MYOG (myogenin)
- NCDN (neurochondrin)
- NT5DC1 (5'-nucleotidase domain containing 1)
- NUP153 (nucleoporin 153)
- OCEL1 (occludin/ELL domain containing 1)
- OR5AK2 (olfactory receptor family 5 subfamily AK member 2)
- OR8H1 (olfactory receptor family 8 subfamily H member 1)
- OR8I2 (olfactory receptor family 8 subfamily I member 2)
- PAQR9 (progestin and adipoQ receptor family member 9)
- PHTF2 (putative homeodomain transcription factor 2)
- PLPP7 (phospholipid phosphatase 7 (inactive))
- PLXDC2 (plexin domain containing 2)
- PNPLA7 (patatin like domain 7, lysophospholipase)
- PPA1 (inorganic pyrophosphatase 1)
- PPOX (protoporphyrinogen oxidase)
- PPP1R10 (protein phosphatase 1 regulatory subunit 10)
- PPP1R16A (protein phosphatase 1 regulatory subunit 16A)
- PPP2R5B (protein phosphatase 2 regulatory subunit B'beta)
- PPP3CA (protein phosphatase 3 catalytic subunit alpha)
- PSTK (phosphoseryl-tRNA kinase)
- PTRH1 (peptidyl-tRNA hydrolase 1 homolog)
- PUS10 (pseudouridine synthase 10)
- QKI (QKI, KH domain containing RNA binding)
- QNG1 (Q-nucleotide N-glycosylase 1)
- ROBO1 (roundabout guidance receptor 1)
- RPS5 (ribosomal protein S5)
- RUNDC3A (RUN domain containing 3A)
- SIX5 (SIX homeobox 5)
- SLC25A42 (solute carrier family 25 member 42)
- SLC35F1 (solute carrier family 35 member F1)
- SLC6A6 (solute carrier family 6 member 6)
- SNX14 (sorting nexin 14)
- SPDEF (SAM pointed domain containing ETS transcription factor)
- SSNA1 (SS nuclear autoantigen 1)
- STAG1 (STAG1 cohesin complex component)
- TBCCD1 (TBCC domain containing 1)
- TIA1 (TIA1 cytotoxic granule associated RNA binding protein)
- TMEM147 (transmembrane protein 147)
- TMEM95 (transmembrane protein 95)
- TNFRSF1A (TNF receptor superfamily member 1A)
- TNFRSF6B (TNF receptor superfamily member 6b)
- TOE1 (target of EGR1, exonuclease)
- TPSD1 (tryptase delta 1)
- TRAF3IP2 (TRAF3 interacting protein 2)
- TRPS1 (transcriptional repressor GATA binding 1)
- TTC5 (tetratricopeptide repeat domain 5)
- U2AF1L4 (U2 small nuclear RNA auxiliary factor 1 like 4)
- USP20 (ubiquitin specific peptidase 20)
- USP47 (ubiquitin specific peptidase 47)
- VIP (vasoactive intestinal peptide)
- WDR27 (WD repeat domain 27)
- WNT7A (Wnt family member 7A)
- ZNF14 (zinc finger protein 14)
- ZNF768 (zinc finger protein 768)
